ZNF470 human tf ARCHS4 coexpression
Homo sapiens, Enrichr library ARCHS4 TFs Coexp

Set type: genes whose expression correlates most with the named gene across public RNA-seq samples
Resource: http://amp.pharm.mssm.edu/archs4

Genes (299):
PPIP5K2, HTN3, AP002962.1, RP11-10O17.1, ZDHHC15, AGO3, PDE11A, CCDC38, MTCO1P28, RP11-574M7.1, RP11-386I23.1, CFAP97D1, RP11-153M7.3, GPR137C, NPFFR1, LHFPL5, B4GALNT2, CHRNA5, DISP2, FSIP2, FOXL2NB, FTO, ZNF333, TET2, MCF2L2,
ADGRD2, RASEF, ZNF471, ARHGAP28, TMEM182, FBXL20, SLC35E3, SPATA6L, MAS1, RBL1, TRMT9B, KYNU, C2orf81, EFCAB3, WDPCP, CDKL5, KLRD1, POTEC, TEX35, RBM28, FOXD4L5, KIAA2012, FAM120C, ZNF383, RP11-484L7.2,
PGM5P2, XPNPEP3, TPTE2P2, PATE4, C4orf36, ZNF667, MYLK3, HYKK, GALR1, RPS6KA5, INTU, TTC34, PRDM7, RPAP2, ZNF716, ASTN2, HERC2P5, AP4S1, CMSS1, SLFN12L, ABCA9, RP11-169L17.3, ADRA1A, ADAMTSL3, EFCAB12,
HLA-L, EFCAB11, ZNF793, TCAF2, IGFL4, TMEM213, ABCC9, TMEM192, AC008072.1, PCDHA4, FAM221A, NPAP1, C2CD3, GSG1, HELB, HERC2P8, ODF2L, ZNF26, HNRNPA1P54, KLF8, PACRGL, CSTPP1, ZNF37BP, LINC02898, CYB5R5,
DPY19L2P2, TIGD1, HTRA4, CLN5, ZNF785, RNFT2, CHRNA7, ZNF562, SHC4, TMEM105, ACOT11, LRRC74B, MEIOC, TLCD2, SRD5A1, DLEU1, PPIAL4G, LOC440461, ACBD7, C2orf92, ZNF527, CFAP74, SHISA9, FAM47E, OLA1P3,
RP11-47I22.4, PNISR, CYB5R4, ANKRD20A19P, ADAMTS4, ZC3H11D, KCNV1, CYP46A1, FAM241A, TOGARAM2, ZNF141, CNKSR3, MAB21L3, CCDC125, LDHAL6CP, ZSCAN30, ROCK1P1, CHST12, HCAR1, USP32P1, ANKLE1, ATXN3, INO80C, RP11-286N22.8, SRGAP1,
PLA2G4C, CEP43, ZNF273, GTF2IRD2, RILPL1, XKR9, RP11-124L9.2, RP11-111M22.2, ZNF382, RP11-307A17.2, RP11-455G16.1, POU5F2, LUC7L3, CSPG4P12, TEX9, NXNL2, TSLIG3C, ZNF891, WTIP, MIPOL1, ZKSCAN3, TMEM212, F2RL3, GYG2P1, XKR4,
CCDC144A, CRYBB2P1, PPP5D1P, ZNF788P, XRCC2, UTS2B, ASPA, MINDY2, CCDC169, KIR3DX1, ZNF506, CFAP92, ZNF519, HERC4, ASB4, ORC4, ANKRD36BP2, SLC9A4, REXO1L1P, CLN3, AKR1B15, ABCB9, TBC1D32, TPH2, GADL1,
GSTO2, RP11-74M13.4, PDE4C, RP11-308D16.2, ZNF670-ZNF695, KIAA1328, OPHN1, C12orf60, EPB41L4A, MYCBPAP, WHAMMP3, HTN1, PEAK1, C12orf76, CFAP69, FRK, STK33, FBXO15, UNC80, AC008565.1, RAD51D, RPS4XP5, SLC14A2, LYPD5, CHD9,
NEDD4, DYNAP, RP11-749H20.3, CAPS2, ASB3, SLC27A5, CA5A, ZNF814, ZNF713, CTC-281F24.3, KCNE4, ZNF419, OR7D2, RP11-536C10.3, CYSLTR1, ALG11, C10orf88, PKD1L2, EFCAB6, ZNF445, MTRFR, ZNF37A, MORC4, FGF13, USHBP1,
SRGAP3, ZNF347, GLIPR1L2, KIF6, TMC2, MBD5, EPPIN, ZBTB25, SFT2D2, DELEC1, RP5-1000K24.2, ZNF675, EPC1, GNRHR2, MAT2A, ADAM32, RP5-1063M23.3, FAM228B, TCTN1, ZBTB8B, GFOD2, MGAT4C, ATP10B, TRAPPC3L, OR11A1,
SZT2, TTC7B, ATP9B, ZNF782, ERVW-1, KCNB1, ZNF665, SULT1B1, GTF2IP7, AL023806.1, WFDC1, PCDHA10, PARP15, ZNF280D, CTD-2554C21.2, ZFP14, LINC02210, NOPCHAP1, CCDC30, KCNJ5, DNM1P51, SSTR2, BLOC1S6, AC156455.2
